transcription factor TFIIA complex
Saccharomyces cerevisiae S288C, Gene Ontology annotations

A component of the transcription machinery of RNA Polymerase II. In humans, TFIIA is a heterotrimer composed of an alpha (P35), beta (P19) and gamma subunits (P12).

Identifier: GO:0005672
Parent terms: is a RNA polymerase II transcription regulator complex; part of RNA polymerase II, holoenzyme
Aspect: cellular component
Evidence codes: IBA biological aspect of ancestor; IDA direct assay; IEA electronic annotation; IMP mutant phenotype

Genes annotated directly (3):
- SPT15 (TATA-binding protein): part of, IMP PMID:8610010
- TOA1 (transcription initiation factor IIA large subunit): part of, IDA PMID:1546313; IDA PMID:7862117; IMP PMID:8610010; IEA; 1 more
- TOA2 (transcription initiation factor IIA subunit gamma): part of, IDA PMID:1546313; IDA PMID:7862117; IMP PMID:8610010; IEA; 1 more
